Organism: Mus musculus
Source: Rat Genome Database disease ontology annotations
Evidence codes: IAGP association of genotype and phenotype; ISO sequence orthology

Genes annotated directly (2):
- Syne1 (spectrin repeat containing, nuclear envelope 1): IAGP from MouseDO; ISO from OMIM; ISO from ClinVar PMID:16199547
- Tcof1 (treacle ribosome biogenesis factor 1): ISO from ClinVar PMID:25741868

Disease: autosomal dominant Emery-Dreifuss muscular dystrophy 4
An Emery-Dreifuss muscular dystrophy that has material basis in an autosomal dominant mutation of the SYNE1 gene on chromosome 6q25.2.
Identifier: DOID:0070249
Synonyms: EDMD4; Emery-Dreifuss muscular dystrophy 4; Emery-Dreifuss muscular dystrophy 4 with variable features
Parent terms: is a autosomal dominant disease; is a Emery-Dreifuss muscular dystrophy
